Organism: Homo sapiens
Source: TransmiR v3, ChIP-seq

Level 1: binding at a predicted promoter (373):
hsa-let-7a-3, hsa-let-7b, hsa-let-7g, hsa-mir-10392, hsa-mir-10393, hsa-mir-10394, hsa-mir-10395, hsa-mir-10396a, hsa-mir-10396b, hsa-mir-10397, hsa-mir-10398, hsa-mir-10401, hsa-mir-10522, hsa-mir-10523, hsa-mir-10525, hsa-mir-106b, hsa-mir-10a, hsa-mir-11401, hsa-mir-1185-1, hsa-mir-1185-2, hsa-mir-1200, hsa-mir-1205, hsa-mir-1206, hsa-mir-1207, hsa-mir-12114,
hsa-mir-12115, hsa-mir-12116, hsa-mir-12120, hsa-mir-12121, hsa-mir-12122, hsa-mir-12126, hsa-mir-12127, hsa-mir-12128, hsa-mir-12129, hsa-mir-12130, hsa-mir-12132, hsa-mir-12133, hsa-mir-12135, hsa-mir-12136, hsa-mir-1224, hsa-mir-1226, hsa-mir-1231, hsa-mir-1234, hsa-mir-124-2, hsa-mir-124-3, hsa-mir-126, hsa-mir-1272, hsa-mir-1286, hsa-mir-1289-1, hsa-mir-1301,
hsa-mir-1302-10, hsa-mir-1302-2, hsa-mir-1302-3, hsa-mir-1302-4, hsa-mir-1302-6, hsa-mir-1302-7, hsa-mir-1302-9, hsa-mir-1305, hsa-mir-130b, hsa-mir-135b, hsa-mir-137, hsa-mir-139, hsa-mir-1469, hsa-mir-153-1, hsa-mir-1538, hsa-mir-15b, hsa-mir-16-2, hsa-mir-181c, hsa-mir-181d, hsa-mir-182, hsa-mir-183, hsa-mir-1909, hsa-mir-190a, hsa-mir-190b, hsa-mir-1972-1,
hsa-mir-1972-2, hsa-mir-1976, hsa-mir-203b, hsa-mir-211, hsa-mir-2116, hsa-mir-219a-1, hsa-mir-219b, hsa-mir-221, hsa-mir-222, hsa-mir-23b, hsa-mir-24-1, hsa-mir-2467, hsa-mir-25, hsa-mir-2681, hsa-mir-2682, hsa-mir-27b, hsa-mir-300, hsa-mir-301a, hsa-mir-301b, hsa-mir-3085, hsa-mir-3122, hsa-mir-3140, hsa-mir-3143, hsa-mir-3156-3, hsa-mir-3174,
hsa-mir-3178, hsa-mir-3180-1, hsa-mir-3180-2, hsa-mir-3180-3, hsa-mir-3188, hsa-mir-3190, hsa-mir-3197, hsa-mir-320b-1, hsa-mir-320b-2, hsa-mir-330, hsa-mir-337, hsa-mir-33b, hsa-mir-342, hsa-mir-3605, hsa-mir-3610, hsa-mir-3611, hsa-mir-3619, hsa-mir-3622a, hsa-mir-3648-1, hsa-mir-3648-2, hsa-mir-3649, hsa-mir-3650, hsa-mir-3661, hsa-mir-3663, hsa-mir-3664,
hsa-mir-3665, hsa-mir-3668, hsa-mir-3675, hsa-mir-3679, hsa-mir-3684, hsa-mir-3688-2, hsa-mir-3689a, hsa-mir-3689b, hsa-mir-3689c, hsa-mir-3689d-1, hsa-mir-3689d-2, hsa-mir-3689e, hsa-mir-3689f, hsa-mir-376a-1, hsa-mir-376a-2, hsa-mir-376b, hsa-mir-376c, hsa-mir-378i, hsa-mir-381, hsa-mir-3907, hsa-mir-3908, hsa-mir-3912, hsa-mir-3915, hsa-mir-3919, hsa-mir-3921,
hsa-mir-3926-1, hsa-mir-3927, hsa-mir-3928, hsa-mir-3929, hsa-mir-3934, hsa-mir-3945, hsa-mir-3975, hsa-mir-3976, hsa-mir-4256, hsa-mir-4260, hsa-mir-4276, hsa-mir-4322, hsa-mir-4330, hsa-mir-4420, hsa-mir-4425, hsa-mir-4435-1, hsa-mir-4440, hsa-mir-4441, hsa-mir-4442, hsa-mir-4446, hsa-mir-4451, hsa-mir-4453, hsa-mir-4464, hsa-mir-4466, hsa-mir-4469,
hsa-mir-4477a, hsa-mir-4486, hsa-mir-4488, hsa-mir-4489, hsa-mir-4496, hsa-mir-4497, hsa-mir-449a, hsa-mir-449b, hsa-mir-449c, hsa-mir-4514, hsa-mir-4522, hsa-mir-4530, hsa-mir-454, hsa-mir-455, hsa-mir-4639, hsa-mir-4665, hsa-mir-4666a, hsa-mir-4667, hsa-mir-4669, hsa-mir-4672, hsa-mir-4674, hsa-mir-4677, hsa-mir-4683, hsa-mir-4684, hsa-mir-4688,
hsa-mir-4690, hsa-mir-4697, hsa-mir-4705, hsa-mir-4707, hsa-mir-4710, hsa-mir-4714, hsa-mir-4716, hsa-mir-4726, hsa-mir-4731, hsa-mir-4734, hsa-mir-4746, hsa-mir-4747, hsa-mir-4753, hsa-mir-4756, hsa-mir-4760, hsa-mir-4761, hsa-mir-4762, hsa-mir-4763, hsa-mir-4766, hsa-mir-4767, hsa-mir-4768, hsa-mir-4771-2, hsa-mir-4793, hsa-mir-4794, hsa-mir-4797,
hsa-mir-4800, hsa-mir-4801, hsa-mir-4802, hsa-mir-486-1, hsa-mir-487b, hsa-mir-5002, hsa-mir-5004, hsa-mir-504, hsa-mir-505, hsa-mir-5089, hsa-mir-5188, hsa-mir-5197, hsa-mir-539, hsa-mir-544a, hsa-mir-548ae-2, hsa-mir-548ak, hsa-mir-548au, hsa-mir-548av, hsa-mir-548f-3, hsa-mir-548f-5, hsa-mir-548h-3, hsa-mir-548t, hsa-mir-548v, hsa-mir-548z, hsa-mir-5580,
hsa-mir-5584, hsa-mir-563, hsa-mir-564, hsa-mir-568, hsa-mir-5680, hsa-mir-5682, hsa-mir-5684, hsa-mir-5688, hsa-mir-5692c-1, hsa-mir-5693, hsa-mir-5696, hsa-mir-5699, hsa-mir-5700, hsa-mir-5703, hsa-mir-575, hsa-mir-5787, hsa-mir-582, hsa-mir-604, hsa-mir-605, hsa-mir-606, hsa-mir-607, hsa-mir-6075, hsa-mir-6078, hsa-mir-6081, hsa-mir-6083,
hsa-mir-6089-1, hsa-mir-6090, hsa-mir-6129, hsa-mir-613, hsa-mir-6133, hsa-mir-615, hsa-mir-619, hsa-mir-626, hsa-mir-629, hsa-mir-632, hsa-mir-636, hsa-mir-639, hsa-mir-644a, hsa-mir-6501, hsa-mir-6505, hsa-mir-6511a-2, hsa-mir-654, hsa-mir-655, hsa-mir-659, hsa-mir-663a, hsa-mir-664b, hsa-mir-665, hsa-mir-6716, hsa-mir-6724-1, hsa-mir-6724-2,
hsa-mir-6724-3, hsa-mir-6724-4, hsa-mir-6728, hsa-mir-6730, hsa-mir-6731, hsa-mir-6737, hsa-mir-6749, hsa-mir-6750, hsa-mir-6753, hsa-mir-6755, hsa-mir-6760, hsa-mir-6762, hsa-mir-6764, hsa-mir-6770-2, hsa-mir-6777, hsa-mir-6780a, hsa-mir-6782, hsa-mir-6791, hsa-mir-6792, hsa-mir-6794, hsa-mir-6796, hsa-mir-6805, hsa-mir-6811, hsa-mir-6813, hsa-mir-6819,
hsa-mir-6821, hsa-mir-6823, hsa-mir-6825, hsa-mir-6829, hsa-mir-6838, hsa-mir-6843, hsa-mir-6850, hsa-mir-6854, hsa-mir-6859-2, hsa-mir-6872, hsa-mir-6883, hsa-mir-7-1, hsa-mir-7109, hsa-mir-7112, hsa-mir-7153, hsa-mir-762, hsa-mir-766, hsa-mir-769, hsa-mir-7704, hsa-mir-7706, hsa-mir-7845, hsa-mir-7846, hsa-mir-7847, hsa-mir-7850, hsa-mir-7973-2,
hsa-mir-7976, hsa-mir-8057, hsa-mir-8065, hsa-mir-8070, hsa-mir-8071-1, hsa-mir-8071-2, hsa-mir-8075, hsa-mir-8077, hsa-mir-8089, hsa-mir-8485, hsa-mir-889, hsa-mir-922, hsa-mir-92b, hsa-mir-93, hsa-mir-938, hsa-mir-943, hsa-mir-9500, hsa-mir-96, hsa-mir-9851, hsa-mir-9898, hsa-mir-9899, hsa-mir-9903, hsa-mir-9983

Level 2: binding at a promoter supported by high-throughput data (484):
hsa-mir-5194, hsa-mir-4281, hsa-mir-5189, hsa-mir-4795, hsa-mir-6717, hsa-mir-939, hsa-mir-3909, hsa-mir-1322, hsa-mir-6763, hsa-mir-6506, hsa-mir-765, hsa-mir-3692, hsa-mir-4744, hsa-mir-365b, hsa-mir-3155a, hsa-mir-6879, hsa-mir-7705, hsa-mir-5690, hsa-mir-1266, hsa-mir-548o-2, hsa-mir-4654, hsa-mir-7974, hsa-mir-6766, hsa-mir-196a-2, hsa-mir-101-1,
hsa-mir-641, hsa-mir-6504, hsa-mir-6818, hsa-mir-6509, hsa-mir-3671, hsa-mir-7107, hsa-mir-548n, hsa-mir-1233-1, hsa-mir-1537, hsa-mir-3651, hsa-mir-4787, hsa-mir-3179-4, hsa-mir-4749, hsa-mir-30c-1, hsa-mir-6893, hsa-mir-8061, hsa-mir-4307, hsa-mir-640, hsa-mir-6844, hsa-mir-346, hsa-mir-4999, hsa-mir-5190, hsa-mir-103a-1, hsa-mir-4685, hsa-mir-4449,
hsa-mir-4467, hsa-mir-548ao, hsa-mir-18a, hsa-mir-365a, hsa-mir-551a, hsa-mir-1306, hsa-mir-5047, hsa-mir-6852, hsa-mir-6502, hsa-mir-29b-2, hsa-mir-107, hsa-mir-335, hsa-mir-5001, hsa-mir-6881, hsa-mir-4498, hsa-mir-1204, hsa-mir-1273d, hsa-mir-6772, hsa-mir-3115, hsa-mir-578, hsa-mir-6165, hsa-mir-3657, hsa-mir-1271, hsa-mir-200c, hsa-mir-6776,
hsa-mir-1293, hsa-mir-6742, hsa-mir-933, hsa-mir-3137, hsa-mir-6810, hsa-mir-2277, hsa-mir-548w, hsa-mir-3682, hsa-mir-6828, hsa-mir-4648, hsa-mir-548c, hsa-mir-1913, hsa-mir-6862-2, hsa-mir-6512, hsa-mir-5572, hsa-mir-548k, hsa-mir-6775, hsa-mir-1296, hsa-mir-7114, hsa-mir-3198-1, hsa-mir-4439, hsa-mir-138-1, hsa-mir-6847, hsa-mir-612, hsa-mir-4312,
hsa-mir-4485, hsa-mir-590, hsa-mir-3161, hsa-mir-6831, hsa-mir-3936, hsa-mir-326, hsa-mir-324, hsa-mir-5587, hsa-mir-3064, hsa-mir-3163, hsa-mir-1285-1, hsa-mir-92a-1, hsa-mir-6773, hsa-mir-95, hsa-mir-4458, hsa-mir-6858, hsa-mir-4784, hsa-mir-5581, hsa-mir-345, hsa-mir-6787, hsa-mir-1303, hsa-mir-4292, hsa-mir-4523, hsa-mir-3613, hsa-mir-744,
hsa-mir-3940, hsa-mir-6862-1, hsa-mir-548s, hsa-mir-1227, hsa-mir-4647, hsa-mir-4657, hsa-mir-3202-1, hsa-mir-711, hsa-mir-3181, hsa-mir-362, hsa-mir-6853, hsa-mir-664a, hsa-mir-652, hsa-mir-577, hsa-mir-6079, hsa-mir-600, hsa-mir-4444-1, hsa-mir-648, hsa-mir-4700, hsa-mir-571, hsa-mir-1238, hsa-mir-500a, hsa-mir-141, hsa-mir-4479, hsa-mir-601,
hsa-mir-148a, hsa-mir-17, hsa-mir-548ar, hsa-mir-3120, hsa-mir-2278, hsa-mir-4519, hsa-mir-3667, hsa-mir-6746, hsa-mir-7855, hsa-mir-1262, hsa-mir-4317, hsa-mir-941-5, hsa-mir-1292, hsa-mir-6770-3, hsa-mir-559, hsa-mir-6739, hsa-mir-10b, hsa-mir-676, hsa-mir-3138, hsa-mir-4725, hsa-mir-4470, hsa-mir-1233-2, hsa-mir-6830, hsa-mir-8055, hsa-mir-6748,
hsa-mir-548aa-2, hsa-mir-6767, hsa-mir-3620, hsa-mir-6871, hsa-mir-4676, hsa-mir-548as, hsa-mir-548b, hsa-mir-6859-3, hsa-mir-218-2, hsa-mir-23c, hsa-mir-3917, hsa-mir-30d, hsa-mir-99b, hsa-mir-1243, hsa-mir-4526, hsa-mir-3153, hsa-mir-3121, hsa-mir-5090, hsa-mir-3116-1, hsa-mir-203a, hsa-mir-1273c, hsa-mir-583, hsa-mir-3659, hsa-mir-661, hsa-mir-873,
hsa-mir-6882, hsa-mir-6514, hsa-mir-6740, hsa-mir-8066, hsa-mir-6745, hsa-mir-1825, hsa-mir-556, hsa-mir-6888, hsa-mir-6770-1, hsa-mir-576, hsa-mir-3150a, hsa-mir-3128, hsa-mir-6856, hsa-mir-6815, hsa-mir-32, hsa-mir-4640, hsa-mir-361, hsa-mir-3609, hsa-mir-3658, hsa-mir-4525, hsa-mir-638, hsa-mir-3939, hsa-mir-3200, hsa-mir-6864, hsa-mir-6515,
hsa-let-7i, hsa-mir-2909, hsa-mir-7843, hsa-mir-643, hsa-mir-5006, hsa-mir-198, hsa-mir-6779, hsa-mir-6084, hsa-mir-1267, hsa-mir-550a-1, hsa-mir-4728, hsa-mir-574, hsa-mir-4511, hsa-mir-1183, hsa-mir-3614, hsa-mir-15a, hsa-mir-4724, hsa-mir-6892, hsa-mir-877, hsa-mir-140, hsa-mir-3680-1, hsa-mir-500b, hsa-mir-635, hsa-mir-3134, hsa-mir-7851,
hsa-mir-616, hsa-mir-4715, hsa-mir-3179-1, hsa-mir-3142, hsa-mir-2861, hsa-mir-502, hsa-mir-4671, hsa-mir-6778, hsa-mir-1182, hsa-mir-6874, hsa-mir-887, hsa-mir-6734, hsa-mir-3680-2, hsa-mir-3194, hsa-mir-5586, hsa-mir-5000, hsa-mir-6769a, hsa-mir-4745, hsa-mir-4499, hsa-mir-4506, hsa-mir-558, hsa-mir-7150, hsa-mir-4635, hsa-mir-625, hsa-mir-1289-2,
hsa-mir-3691, hsa-mir-22, hsa-mir-4658, hsa-mir-4775, hsa-mir-3125, hsa-mir-6822, hsa-mir-921, hsa-mir-647, hsa-mir-218-1, hsa-mir-550a-2, hsa-mir-3135a, hsa-mir-4633, hsa-mir-4636, hsa-mir-5096, hsa-mir-4644, hsa-mir-1254-1, hsa-mir-1258, hsa-mir-5003, hsa-mir-941-4, hsa-mir-611, hsa-mir-6845, hsa-mir-340, hsa-mir-3183, hsa-mir-4782, hsa-mir-219a-2,
hsa-mir-33a, hsa-mir-4786, hsa-mir-149, hsa-mir-8085, hsa-mir-532, hsa-mir-6870, hsa-mir-5092, hsa-mir-4709, hsa-mir-3960, hsa-mir-3666, hsa-mir-4664, hsa-mir-8064, hsa-mir-6786, hsa-mir-188, hsa-mir-4774, hsa-mir-3941, hsa-mir-147b, hsa-let-7f-1, hsa-mir-5691, hsa-mir-5010, hsa-mir-637, hsa-mir-6848, hsa-mir-5192, hsa-mir-3177, hsa-mir-6732,
hsa-mir-4651, hsa-mir-501, hsa-mir-6859-1, hsa-mir-3176, hsa-mir-6508, hsa-mir-30b, hsa-mir-548aw, hsa-mir-28, hsa-mir-579, hsa-mir-4480, hsa-mir-7162, hsa-mir-6865, hsa-mir-548at, hsa-mir-6869, hsa-mir-4748, hsa-mir-8073, hsa-let-7e, hsa-mir-4738, hsa-mir-1237, hsa-mir-3914-2, hsa-mir-585, hsa-mir-1203, hsa-mir-4668, hsa-mir-16-1, hsa-mir-6836,
hsa-mir-20a, hsa-mir-1281, hsa-mir-7854, hsa-mir-630, hsa-mir-6727, hsa-mir-4681, hsa-mir-5191, hsa-mir-1290, hsa-mir-484, hsa-mir-491, hsa-mir-548a-3, hsa-mir-19a, hsa-mir-4799, hsa-mir-378g, hsa-mir-378e, hsa-mir-210, hsa-mir-31, hsa-mir-4308, hsa-mir-4758, hsa-mir-6759, hsa-mir-6789, hsa-mir-4637, hsa-mir-5687, hsa-mir-4673, hsa-mir-6799,
hsa-mir-1278, hsa-mir-3978, hsa-mir-7844, hsa-mir-4326, hsa-mir-3922, hsa-mir-4632, hsa-mir-4723, hsa-mir-658, hsa-mir-125a, hsa-mir-6784, hsa-mir-6768, hsa-mir-3616, hsa-mir-8086, hsa-mir-1253, hsa-mir-4729, hsa-mir-6719, hsa-mir-3151, hsa-mir-193a, hsa-mir-6793, hsa-mir-4422, hsa-mir-193b, hsa-mir-6807, hsa-mir-6855, hsa-mir-4720, hsa-mir-550a-3,
hsa-mir-620, hsa-mir-621, hsa-mir-4263, hsa-mir-4659a, hsa-mir-941-3, hsa-mir-548j, hsa-mir-185, hsa-mir-3654, hsa-mir-3615, hsa-mir-30e, hsa-mir-4436b-2, hsa-mir-4698, hsa-mir-2355, hsa-mir-6849, hsa-mir-1268b, hsa-mir-1343, hsa-mir-6070, hsa-mir-4306, hsa-mir-3196, hsa-mir-6875, hsa-mir-146a, hsa-mir-4695, hsa-mir-941-2, hsa-mir-151a, hsa-mir-6835,
hsa-mir-4655, hsa-mir-6513, hsa-mir-19b-1, hsa-mir-876, hsa-mir-4750, hsa-mir-6124, hsa-mir-3618, hsa-mir-598, hsa-mir-614, hsa-mir-624, hsa-mir-7161, hsa-mir-3173, hsa-mir-4755, hsa-mir-339, hsa-mir-6516, hsa-mir-378a, hsa-mir-3132, hsa-let-7d, hsa-mir-4722, hsa-mir-6846, hsa-mir-6814, hsa-mir-1255a, hsa-mir-101-2, hsa-mir-566, hsa-mir-1914,
hsa-mir-591, hsa-mir-3162, hsa-mir-103a-2, hsa-mir-4796, hsa-mir-4320, hsa-mir-3942, hsa-mir-1302-11, hsa-mir-3944, hsa-mir-8072, hsa-mir-642a, hsa-mir-29c, hsa-mir-1276, hsa-mir-6861, hsa-mir-4323, hsa-mir-4428, hsa-mir-129-1, hsa-mir-3133, hsa-mir-660, hsa-mir-7106, hsa-let-7a-1, hsa-mir-5582, hsa-mir-3170, hsa-mir-7-3, hsa-mir-6797, hsa-mir-6816,
hsa-mir-941-1, hsa-mir-6511a-1, hsa-mir-6774, hsa-mir-378d-2, hsa-mir-7110, hsa-mir-8082, hsa-mir-548aq, hsa-mir-548d-1, hsa-mir-7152

Transcription factor: TFEB (transcription factor EB)
